serpinb1
Homo sapiens, Harmonizome dataset GeneRIF Biological Term Annotations

serpin peptidase inhibitor, clade B (ovalbumin), member 1. The protein encoded by this gene is a member of the serpin family of proteinase inhibitors. Members of this family maintain homeostasis by neutralizing overexpressed proteinase activity through their function as suicide substrates. This protein inhibits the neutrophil-derived proteinases neutrophil elastase, cathepsin G, and proteinase-3 and thus protects tissues from damage at inflammatory sites. Alternative splicing results in multiple transcript variants. [provided by RefSeq, Aug 2012] (NCBI Entrez Gene Database, 1992)

Set type: biological term
Association: gene-biological term associations from literature-supported statements describing functions of genes
Measurement: association by literature curation

Genes (2):
- GZMH (granzyme H)
- SERPINB1 (serpin family B member 1)
